microRNA set: GO0005544 calcium dependent phospholipid binding
Species: Mus musculus
Database: miEAA, miRWalk GO mature

microRNAs (20):
- mmu-miR-340-5p
- mmu-miR-223-3p
- mmu-miR-9-5p
- mmu-miR-17-5p
- mmu-miR-181a-5p
- mmu-let-7b-5p
- mmu-miR-34b-5p
- mmu-miR-24-3p
- mmu-miR-758-3p
- mmu-miR-541-5p
- mmu-miR-1a-3p
- mmu-miR-15a-5p
- mmu-miR-26a-5p
- mmu-miR-324-3p
- mmu-miR-301b-3p
- mmu-miR-124-3p
- mmu-miR-425-5p
- mmu-miR-7b-5p
- mmu-miR-149-5p
- mmu-miR-19b-3p
